Organism: Schizosaccharomyces pombe
Source: Gene Ontology annotations
Aspect: biological process
Evidence codes: IMP mutant phenotype

Genes annotated directly (1):
- dam1 (DASH complex subunit Dam1): involved in, IMP PMID:33529549

Further genes annotated to more specific terms (5):
ark1, cdc13, clp1, plo1, cdc2

GO term: repair of kinetochore microtubule attachment defect
The cell cycle process where kinetochore microtubule attachment defects are corrected.
Identifier: GO:0140274
Synonyms: correction of kinetochore microtubule attachment defects; repair of kinetochore microtubule attachment defects
Parent terms: is a cell cycle process
Child terms with annotated genes: repair of mitotic kinetochore microtubule attachment defect (5); regulation of spindle attachment to meiosis I kinetochore (1)
